# Ppd19 neuroblast

Organism: Drosophila melanogaster
Source: Alliance of Genome Resources curated wild-type expression

Neuroblast 19 of the dorsal posterior protocerebrum.

Genes expressed here (1):
- tll (tailless): (embryonic stage 10, in situ reporter) PMID:12835380; (embryonic stage 11, in situ reporter) PMID:12835380

Identifier: FBbt:00005945
Parent terms: is a dorsal posterior protocerebral neuroblast
